Term: bone development disease
Species: Homo sapiens
Database: DISEASES (Jensen lab), knowledge channel; confidence from 1 to 5
Description: A bone disease that results in abnormal growth and development located in bone or located in cartilage.
Identifier: DOID:0080006
Synonyms: bone dysplasia; bone dysplasias; developmental bone disease; developmental bone diseases
Parent terms: is a bone disease; is a Developmental Disease
Child terms with annotated genes: vitamin D-dependent rickets (2); mandibuloacral dysplasia (2); Proteus syndrome (1); Marfan syndrome (6); KBG syndrome (1); dysostosis (71); osteochondrodysplasia (99); nevoid basal cell carcinoma syndrome (2); Acro-Osteolysis (1); Gigantism (5); Dwarfism (63)

Genes annotated directly: confidence 4, UniProtKB-KW (26):
- PHLDB1 (pleckstrin homology like domain family B member 1)
- KDELR2 (KDEL endoplasmic reticulum protein retention receptor 2)
- P4HB (prolyl 4-hydroxylase subunit beta)
- MESD (mesoderm development LRP chaperone)
- TGFBR2 (transforming growth factor beta receptor 2)
- ALX4 (ALX homeobox 4)
- PLOD2 (procollagen-lysine,2-oxoglutarate 5-dioxygenase 2)
- CCDC134 (coiled-coil domain containing 134)
- ERF (ETS2 repressor factor)
- SKI (SKI proto-oncogene)
- SMAD6 (SMAD family member 6)
- ASXL1 (ASXL transcriptional regulator 1)
- FREM1 (FRAS1 related extracellular matrix 1)
- TGFBR1 (transforming growth factor beta receptor 1)
- ZIC1 (Zic family zinc finger 1)
- POR (cytochrome p450 oxidoreductase)
- CD96 (CD96 molecule)
- TCF12 (transcription factor 12)
- MSX2 (msh homeobox 2)
- EFNB1 (ephrin B1)
- SPG7 (SPG7 matrix AAA peptidase subunit, paraplegin)
- PPP3CA (protein phosphatase 3 catalytic subunit alpha)
- SEC24D (SEC24 homolog D, COPII component)
- CYP26B1 (cytochrome P450 family 26 subfamily B member 1)
- LRP5 (LDL receptor related protein 5)
- IL11RA (interleukin 11 receptor subunit alpha)

Genes annotated directly: confidence 5, MedlinePlus (57):
- ABCC9 (ATP binding cassette subfamily C member 9)
- ADAMTSL2 (ADAMTS like 2)
- CCN6 (cellular communication network factor 6)
- CEP120 (centrosomal protein 120)
- CHST3 (carbohydrate sulfotransferase 3)
- COG4 (component of oligomeric golgi complex 4)
- COL11A1 (collagen type XI alpha 1 chain)
- COL11A2 (collagen type XI alpha 2 chain)
- COL2A1 (collagen type II alpha 1 chain)
- COL9A1 (collagen type IX alpha 1 chain)
- COL9A2 (collagen type IX alpha 2 chain)
- COL9A3 (collagen type IX alpha 3 chain)
- COMP (cartilage oligomeric matrix protein)
- CSPP1 (centrosome and spindle pole associated protein 1)
- CYP27B1 (cytochrome P450 family 27 subfamily B member 1)
- CYP2R1 (cytochrome P450 family 2 subfamily R member 1)
- DLL3 (delta like canonical Notch ligand 3)
- DYNC2H1 (dynein cytoplasmic 2 heavy chain 1)
- DYNC2I1 (dynein 2 intermediate chain 1)
- DYNC2I2 (dynein 2 intermediate chain 2)
- EVC (EvC ciliary complex subunit 1)
- EVC2 (EvC ciliary complex subunit 2)
- FBN1 (fibrillin 1)
- FLNA (filamin A)
- FLNB (filamin B)
- GLI3 (GLI family zinc finger 3)
- HES7 (hes family bHLH transcription factor 7)
- IFT140 (intraflagellar transport 140)
- IFT172 (intraflagellar transport 172)
- IFT80 (intraflagellar transport 80)
- LFNG (LFNG O-fucosylpeptide 3-beta-N-acetylglucosaminyltransferase)
- LMNA (lamin A/C)
- MAP3K7 (mitogen-activated protein kinase kinase kinase 7)
- MATN3 (matrilin 3)
- MESP2 (mesoderm posterior bHLH transcription factor 2)
- MYH3 (myosin heavy chain 3)
- NOG (noggin)
- PCNT (pericentrin)
- POP1 (POP1 ribonuclease P/MRP subunit)
- RIPPLY2 (ripply transcriptional repressor 2)
- RMRP (RNA component of mitochondrial RNA processing endoribonuclease)
- RUNX2 (RUNX family transcription factor 2)
- SF3B4 (splicing factor 3b subunit 4)
- SFRP4 (secreted frizzled related protein 4)
- SHOX (SHOX homeobox)
- SLC26A2 (solute carrier family 26 member 2)
- SMARCAL1 (SNF2 related chromatin remodeling annealing helicase 1)
- SOX9 (SRY-box transcription factor 9)
- TAB2 (TGF-beta activated kinase 1 (MAP3K7) binding protein 2)
- TBX6 (T-box transcription factor 6)
- TRAPPC2 (trafficking protein particle complex subunit 2)
- TRIP11 (thyroid hormone receptor interactor 11)
- TRPV4 (transient receptor potential cation channel subfamily V member 4)
- TTC21B (tetratricopeptide repeat domain 21B)
- WDR19 (WD repeat domain 19)
- WDR35 (WD repeat domain 35)
- ZMPSTE24 (zinc metallopeptidase STE24)

Genes annotated directly: confidence 5, MedlinePlus | confidence 4, UniProtKB-KW (25):
- ANO5 (anoctamin 5)
- BMP1 (bone morphogenetic protein 1)
- COL1A1 (collagen type I alpha 1 chain)
- COL1A2 (collagen type I alpha 2 chain)
- CREB3L1 (cAMP responsive element binding protein 3 like 1)
- CRTAP (cartilage associated protein)
- FGFR1 (fibroblast growth factor receptor 1)
- FGFR2 (fibroblast growth factor receptor 2)
- FGFR3 (fibroblast growth factor receptor 3)
- FKBP10 (FKBP prolyl isomerase 10)
- IFITM5 (interferon induced transmembrane protein 5)
- MBTPS2 (membrane bound transcription factor peptidase, site 2)
- MEGF8 (multiple EGF like domains 8)
- P3H1 (prolyl 3-hydroxylase 1)
- PPIB (peptidylprolyl isomerase B)
- RAB23 (RAB23, member RAS oncogene family)
- RECQL4 (RecQ like helicase 4)
- SERPINF1 (serpin family F member 1)
- SERPINH1 (serpin family H member 1)
- SP7 (Sp7 transcription factor)
- SPARC (secreted protein acidic and cysteine rich)
- TENT5A (terminal nucleotidyltransferase 5A)
- TMEM38B (transmembrane protein 38B)
- TWIST1 (twist family bHLH transcription factor 1)
- WNT1 (Wnt family member 1)

Further genes annotated to more specific terms (113):
AARS1, ADAMTS10, AGPS, AKT1, ANKRD11, ARSL, BTK, CACNA1C, CCDC8, CDKN1C, CHRNA1, CHRND, CHRNG, CREBBP, CUL7, DHODH, DNAJC21, DNMT3A, DUOX2, DUOXA2, DVL1, DVL3, EBP, EFL1, EFTUD2,
EP300, ERCC2, ERCC3, ERCC4, ERCC5, ERCC6, ERCC8, EXT1, EXT2, EZH2, FGD1, FGF10, FOXE1, FRAS1, FREM2, FZD2, GDF3, GDF6, GH1, GHR, GHRHR, GJA1, GLIS3, GNAS, GNPAT,
GPC3, GPC4, GRIP1, H19, HMGA2, HSPG2, IDH1, IDH2, IFT122, IFT43, IGF2, IGSF1, IRF6, IRS4, IYD, KAT6B, KMT2D, LBR, MEOX1, MYO18B, NKX2-1, NKX2-5, NOTCH2, NXN, OBSL1,
OFD1, PAX8, PEX5, PEX7, PHF21A, PIGA, PLAG1, POLR1C, POLR1D, PORCN, PTCH1, RAC3, RAD21, RAPSN, ROR2, SBDS, SH3BP2, SLC26A4, SLC5A5, SMAD3, SRP54, SUFU, TBL1X, TBXAS1, TCOF1,
TG, TGFB1, TGFB2, TGFB3, THRA, TPO, TREM2, TRHR, TRPS1, TSHB, TSHR, TYROBP, WNT5A
